Crystal violet
Homo sapiens, DSigDB

Evidence: ChEMBL activity

Targets (10):
- MAPT (microtubule associated protein tau): Potency 5011.9 nM; Potency 7079.5 nM; Potency 180.0 nM; Potency 15848.9 nM
- APP (amyloid beta precursor protein): Potency 150.0 nM
- CYP3A4 (cytochrome P450 family 3 subfamily A member 4): Potency 10000.0 nM
- RECQL (RecQ like helicase): Potency 10000.0 nM; Potency 35481.3 nM
- GBA1 (glucosylceramidase beta 1): Potency 3162.3 nM
- SNCA (synuclein alpha): Potency 151.46 nM
- USP2 (ubiquitin specific peptidase 2): Potency 10000.0 nM
- MAPK1 (mitogen-activated protein kinase 1): Potency 1995.3 nM; Potency 12589.3 nM; Potency 10000.0 nM
- BLM (BLM RecQ like helicase): Potency 22387.2 nM
- THRB (thyroid hormone receptor beta): Potency 100000.0 nM
